Organism: Bos taurus
Source: Gene Ontology annotations
Aspect: molecular function
Evidence codes: IEA electronic annotation

Genes annotated directly (2):
- RNGTT (RNA guanylyltransferase and 5'-phosphatase): enables, IEA
- PRUNE1 (prune exopolyphosphatase 1): enables, IEA

GO term: inorganic triphosphate phosphatase activity
Catalysis of the reaction: H2O + inorganic triphosphate = diphosphate + phosphate.
Identifier: GO:0050355
Synonyms: tripolyphosphatase activity
Parent terms: is a pyrophosphatase activity
